# RNA polymerase III general transcription initiation factor activity

Organism: Mus musculus
Source: Gene Ontology annotations
Aspect: molecular function
Evidence codes: IBA biological aspect of ancestor; IEA electronic annotation; ISO sequence orthology; ISS sequence or structural similarity

A general transcription initiation factor activity that contributes to transcription start site selection and transcription initiation of genes transcribed by RNA polymerase III. Factors required for RNA polymerase III transcription initiation include TFIIIA, TFIIIB and TFIIIC. RNA polymerase III transcribes genes encoding short RNAs, including tRNAs, 5S rRNA, U6 snRNA, the short ncRNA component of RNases P, the mitochondrial RNA processing (MRP) RNA, the signal recognition particle SRP RNA, and in higher eukaryotes a number of micro and other small RNAs, though there is some variability across species as to whether a given small noncoding RNA is transcribed by RNA polymerase II or RNA polymerase III.

Genes annotated directly (10):
- Gtf3c5 (general transcription factor IIIC, polypeptide 5): enables, IBA; IEA
- Gtf3c6 (general transcription factor IIIC, polypeptide 6, alpha): enables, IEA
- Brf1 (BRF1, RNA polymerase III transcription initiation factor 90 kDa subunit): enables, IBA
- Gtf3c2 (general transcription factor IIIC, polypeptide 2, beta): enables, IBA; IEA
- Snapc4 (small nuclear RNA activating complex, polypeptide 4): enables, ISO
- Snapc5 (small nuclear RNA activating complex, polypeptide 5): enables, IEA
- Gtf3a (general transcription factor III A): enables, ISO
- Gtf3c4 (general transcription factor IIIC, polypeptide 4): enables, IEA
- Gtf3c1 (general transcription factor III C 1): enables, IBA; IEA
- Tbp (TATA box binding protein): enables, ISS; IEA; ISO

Identifier: GO:0000995
Synonyms: RNA polymerase III general initiation factor activity
Parent terms: is a general transcription initiation factor activity
